Organism: Homo sapiens
Source: LncTarD

Positively regulated targets (1):
- FOXD1 (forkhead box D1): Oral squamous cell carcinoma, interact with RNA, cancer progression(+); PMID 34403535

Regulator (lncRNA or gene): FOXD1-AS1 (FOXD1 antisense RNA 1)
